# PHOX2B human tf ARCHS4 coexpression

Organism: Homo sapiens
Source: Enrichr library ARCHS4 TFs Coexp
Set type: genes whose expression correlates most with the named gene across public RNA-seq samples
Resource: http://amp.pharm.mssm.edu/archs4

Genes (299):
AC007318.5, AC010240.2, AC011816.1, AC018804.6, AC026271.5, AC097523.1, ACLY, ACVR2B, ADGRL2, AFF2, AL589743.1, ALG10B, ALX3, ALYREF, ANTXR1, ARF1P2, ARHGAP36, ARL2-SNX15, ASS1, ATOH8, AVPR1A, B4GALNT4, BARX1, BASP1, BCL7A,
BEX1, BTBD3, C11orf91, C12orf56, C14orf132, C5orf67, CALM2, CBFA2T2, CBX1, CBX2, CCKAR, CCT3, CD24P4, CDH24, CDH8, CDK15, CELF3, CEP290, CEP44, CHAT, CHD4, CHRNA3, CHRNA5, CHRNB4, CLVS2,
CNTFR, COA7, COX7A2, CRABP1, CRACD, CRHR1, CRMP1, CRYBG3, CTD-2616J11.11, CXADRP2, CYP2G1P, DBH, DBN1, DCAF7, DDX1, DLC1, DOK4, DPYSL4, DQX1, DRD5, DYNC1I2, DYNC1LI2, DYNLL1, DYNLT1, EBF1,
EBF2, EBF3, EIF1P7, EIF3EP1, ELAVL2, ELAVL4, EMC3-AS1, EML5, EPO, ETFB, EXOC7, EYA1, FAM163A, FAM171A1, FAM197Y6, FAM222A, FAXC, FBLL1, FBXW10, FJX1, FNDC5, FOXK2, FSD1, GABARAP, GABRR3,
GAPDHP55, GCLC, GFRA2, GNG3, GPRIN1, GRK3, H2AC19, H2AC20, H3C13, H3C14, H3C15, H4C14, HAND2, HCRTR2, HDGF, HMX1, HNRNPA3P4, HORMAD2, HPDL, HSD17B3, HSPE1P9, HTR1B, HTR3A, IFTAP, IGF2BP1,
IGFBPL1, INA, INSM2, ISCA2P1, ISL1, JPT1, KCNA6, KCNB2, KCNG1, KCTD16, KDM1A, KDM5B, KIDINS220, KIF21A, KIF26A, KLC1, KLF2P2, KLF3P1, KLHL13, KREMEN1, LA16C-60H5.7, LGI2, LMX1A, LRATD1, LRRC8B,
LRRN3, MARCHF11, MARCKSL1, MEIOSIN, MEIS3, MLLT11, MMP21, MRPS21, MTATP6P27, MTCL3, MTMR4, MTND4P26, MYCN, MYEF2, NBAS, NBPF20, NEFL, NEFM, NELL1, NELL2, NEUROD4, NHLH2, NKAPL, NKX6-1, NME1,
NPM1P13, NPM2, NPPC, NT5DC2, NTN3, NTRK1, OR7E94P, OR8B5P, OR9N1P, P2RX3, PACRG, PAFAH1B3, PAQR3, PCBP4, PCDH7, PCGF3, PGAM1P9, PGBDF, PHF21B, PHOX2A, PIP5K1A, PLXNA4, POLR3D, POMK, POU3F4,
POU6F2, PRMT8, PRPH, PRRT4, PRSS12, PSMD4, PYY2, RBMS3, RBP1, RCOR2, REEP1, RGS5, RHEBL1, RIMS3, RP11-1137G4.4, RP11-146E13.5, RP11-161H23.8, RP11-216L13.17, RP11-325P15.1, RP11-401N16.2, RP11-403B2.10, RP11-496I2.5, RP11-58C22.1, RP11-677M14.5, RP11-700P18.1,
RP11-810D13.1, RP11-959F10.5, RP3-399J4.4, RP3-403A15.5, RP5-850E9.3, RPL21P5, RPL36P18, RPL9, RPTOR, RTL8B, RUNDC3B, SAMD11, SENP3, SERTAD4, SETDB1, SETP2, SETP3, SGIP1, SHD, SLC5A7, SLC6A15, SLC6A2, SLIT3, SLITRK1, SMAD9,
SMARCA4, SMIM18, SSBP3, SSTR2, STAC, STMN1, STMN2, SUMO2, SYT3, SYT4, TAF7L, TBC1D16, TBX2, TBX3, TH, THSD7B, TLCD3B, TMEFF2, TMEM14A, TMEM169, TMEM97, TMPO, TMPRSS15, TMSB10, TNPO1,
TRIM36, TRIM49, TRIM67, TSC2, TUBA1A, TUBA1C, TUBB, TUBB3, TWIST1, UBE2O, UBQLN4P1, UCHL1, UNC5B, UNC5C, USP27X, VPS72, WASF1, WDR74, WI2-89927D4.1, XKR7, YBX1, ZC2HC1A, ZNF354B, ZNF804A
